Organism: Homo sapiens
Source: ChEA3 tissue library, breast
Content: genes co-expressed with the factor in samples of this tissue

Co-expressed genes (300):
PRRT1 VPREB1 CRYGB GGTLC1 CA10 HTR3A OR4C45 CABP2 CLCNKB TRBV7-3 RP11-106M3.2 B3GNT6 RSBN1 VSTM5 FKBP4P2 SLC22A13 RP11-231I13.2 RGS8 AXIN1 PPP2R3B SLC4A3 RP11-270M14.1 RP11-402P6.15 PLEKHG5 DUX4L37
IZUMO4 RP11-452D2.1 HMGN2P28 DUX4L17 MOG AC068042.1 NANOGP7 ST6GALNAC6 MTND6P19 OR6K6 DUX4L26 BEND5 ATG14 HAUS8P1 RP11-339B21.8 BOLL NT5C1A CCT8L2 OR10AH1P LL22NC03-22A12.9 CTD-2533K21.2 RP1-48J14.1 KRT8P27 CTD-3187F8.12 RP11-211N8.6
RP11-560A7.1 RP11-815I9.3 STK25P1 RP11-541H12.1 KRTAP9-7 RP11-166N6.1 UNC93B8 RP11-314N2.2 OR4C3 RP11-174E22.2 AC008746.10 GAS2L1 CEACAM21 GU182352.1 AC009892.2 ATP5PBP6 CICP5 RESP18 RP11-182E14.1 LL22NC03-48A11.14 IGLVIVOR22-2 AC005255.5 CTC-425K20.1 RP11-196G18.1 SOCS2P1
MTCYBP19 RP11-192B18.1 CT47A6 BECN2 TRPC7 RP11-81A22.5 RP11-162O12.1 RCC2P8 FDPSP8 RP13-254B10.1 AC005034.2 PRSS46P ST7L RP11-552O4.2 GS1-466O4.3 ZNF362 PVALEF SPAG11A RP11-66N11.6 RP11-12P19.2 SDCBP2P1 WIZP1 OR3A3 DUX4L27 CCER1
RP11-486E2.1 H2BW2 KRI1 SYN2 AARS1P1 USP49 RP11-26C10.1 RP11-188C12.2 JAKMIP2 OR52H1 RP11-312J18.7 FER1L5 KY OR6Q1 CICP26 RP13-177J6.3 UGT1A13P CCT8L1P RP11-872D17.8 RP11-235P11.1 RP11-76N22.1 TMED10P2 ST13P11 RP1-102E24.6 REN
ADRB3 TRPC3 AMMECR1LP1 COX15 HMGN1P32 KRTAP6-1 ACE3P PRDX2P1 RP11-591L14.1 DLGAP3 RPL23AP14 SLC25A3P1 GS1-124K5.9 VPS16 AC027612.1 IGLV2-28 EXOSC4 AC103563.7 KIAA0586 RP11-147K6.1 RP11-568G11.5 CTC-339O9.2 CIMAP1D OR51F1 CATIP
UNC93B2 RP11-424E7.3 SCTR HLA-DQB3 NTF3 RBM22P5 RP11-820I16.2 TMEM198 LIN28AP2 SOAT2 SH2D4B RP11-322N21.2 ASPG ECM1P1 CFAP74 NOP56P2 AC093724.2 RPL36AP39 DUX4L35 CCIN AC016700.4 THRA OR13E1P CEACAM16 RP11-335L23.2
AC008694.3 MAF1 RP11-46A10.6 RP3-431P23.2 NR2E3 BICD1P1 AC139143.2 SLC31A1P1 RP1-52J10.9 RPS4XP1 HINT2P1 ANOS2P OR4A15 EFCAB14P1 OR3A2 KRT18P50 RP11-718M20.5 RP11-281P11.1 GXYLT1P4 WBP1LP7 SLC17A8 CTD-3051L14.14 OR6B1 WI2-2118C23.2 ATP6V0CP1
MBOAT4 CLDN17 KB-1517D11.2 PLEKHO1 MAPKAPK2 AC073135.4 MYLK2 RP11-478C6.1 PLA2G5 RP11-372E1.1 FGFR3P1 SLC25A6P5 MARK2P15 RP11-80F22.8 RP11-692E14.1 YPEL5P1 ELOCP24 TSNARE1 C1QL1P1 KRT8P42 CCDC200 CTAG1B PDCD6IPP2 PIWIL1 ADGRA1
DUX4L34 NALF2 MYL6BP1 RP11-291C6.1 RP11-481L19.2 KIF25 TNK1 AC005255.6 C9orf152 GSTO3P PPIAP13 C15orf40 FBXO10 CEP43 USP17L4 DNAAF8 ABHD17AP8 KAT5 PABPC5 RP11-626I20.1 CLUHP8 KRT78 CPXM1 RP11-51E20.1 AC091813.2
OR11I1P EXOC7P1 AC008268.2 RP11-501H19.2 RFX4 AC092610.12 PHF2P2 TCP10L3 COASY TRIM7 TMEM151B FAM166AP4 OR4C10P CH507-254M2.5 GFRA3 RP11-309L24.6 RP5-878I13.1 CACNA2D2 PSMC1P6 SPPL2C GNL2P1 ZBTB8A GSTM2P1 MKRN2OS TRIM51FP
TBX4 AMN TECTA SLC23A1 SPMIP6 GXYLT1P3 CAV3 BTBD17 RPL7L1P11 TRAV20 PLK5 CDK11A GALR2 RP11-88I21.1 GABRR1 ZSCAN5C RP11-1081L13.5 RP11-1006G14.5 RP3-461F17.2 TMEM145 RPS3AP50 IGHVII-53-1 OR9G1 OR4K12P RNF222

Transcription factor: ZNF135 (zinc finger protein 135)
